# Dermatitis

Organism: Homo sapiens
Source: Enrichr library Jensen DISEASES
Set type: genes associated with a disease
Resource: http://diseases.jensenlab.org/

Genes (9):
- ADIPOR2 (adiponectin receptor 2)
- DACH1 (dachshund family transcription factor 1)
- FHIT (fragile histidine triad diadenosine triphosphatase)
- IRF2BPL (interferon regulatory factor 2 binding protein like)
- NELL1 (neural EGFL like 1)
- PREX2 (phosphatidylinositol-3,4,5-trisphosphate dependent Rac exchange factor 2)
- PRKAR2B (protein kinase cAMP-dependent type II regulatory subunit beta)
- PSKH2 (protein serine kinase H2)
- ZNF521 (zinc finger protein 521)
